PMC5409774 F5
Homo sapiens, Enrichr library PFOCR Pathways 2023

Study: PMC5409774
Set type: genes read from a pathway figure of a published paper
Resource: https://pfocr.wikipathways.org/

Genes (18):
APAF1, ATM, BAD, BAX, BID, CASP12, CASP3, CASP6, CASP7, CASP9, ENDOG, FADD, FAS, IL3, MYD88, NGF, TRADD, TRAF2
